Stem cell, Peribiliary gland, Ampullary Cancer
Mus musculus, CellMarker 2.0

Cell Ontology: CL:0000034
Papers: Axin2 + PeriBiliary cell Glands in the Periampullary Region Generate Biliary cell Epithelial Stem Cells That Give Rise to Ampullary Carcinoma. Gastroenterology 2021 (PMID 33465373)
Tissue: Peribiliary gland
Condition: Ampullary Cancer

Marker genes (1):
- Cd44 (CD44 antigen): experiment (PMID 33465373)
